GO term: regulation of cell morphogenesis
Species: Caenorhabditis elegans
Database: Gene Ontology annotations
Description: Any process that modulates the frequency, rate or extent of cell morphogenesis. Cell morphogenesis is the developmental process in which the shape of a cell is generated and organized.
Identifier: GO:0022604
Parent terms: is a regulation of anatomical structure morphogenesis
Regulates: regulates cell morphogenesis
Child terms with annotated genes: regulation of cell shape (14); positive regulation of cell morphogenesis (6); regulation of dendrite extension (5)
Aspect: biological process
Evidence codes: IEA electronic annotation; IMP mutant phenotype

Genes annotated directly (6):
- daf-4 (Cell surface receptor daf-4;Serine/threonine-protein kinase receptor;receptor protein serine/threonine kinase): involved in, IMP PMID:24690231
- dbl-1 (Protein dbl-1): involved in, IMP PMID:24690231
- fozi-1 (Formin-homology and zinc finger domains protein 1): involved in, IEA
- frl-1 (GBD/FH3 domain-containing protein): involved in, IEA
- sma-6 (Serine/threonine-protein kinase receptor sma-6): involved in, IMP PMID:24690231
- sqv-3 (Xylosylprotein 4-beta-galactosyltransferase): involved in, IMP PMID:9927677

Further genes annotated to more specific terms (21):
kpc-1, lect-2, rac-2, Y71H2AM.12, pdi-3, plx-2, nmy-2, unc-116, let-502, apr-1, pat-6, ced-10, mnr-1, dma-1, lin-44, grdn-1, alr-1, sax-1, nmy-1, nfm-1, erm-1
